Organism: Homo sapiens
Source: ChEA3 tissue library, cervix
Content: genes co-expressed with the factor in samples of this tissue

Co-expressed genes (300):
MLH3, BRCA1, MCM8, NHLRC2, ZNF587B, NFXL1, AHCTF1, PAWR, RBM12, HIF1AN, ZNF623, RP11-203I2.2, INVS, FAN1, ALMS1, NUDT13, ICE2, PUS7L, POGK, ASPM, NFX1, FANCI, SPIN3, OTULIN, ALG10B,
PRKDC, RP11-210N13.1, ZNF398, FBXL4, SCO1, MGA, REV1, ZNF621, PTCD2, CEP152, XPO5, RP11-1070B7.3, GCFC2, UMPS, SRSF10, POLR1B, CEP295, RGPD8, KIF24, RMP64, NAA25, LRPPRC, POLQ, DNA2, NF1,
ATR, NR2C2, FBXW2, MTAP, NSD1, KNTC1, RIF1, FANCB, SLC38A1, CAND1, MKRN2OS, ANAPC1, PPP1R9A, CHD6, SLC22A5, HEATR1, NHS, OTUD3, DDX18P1, RBM12B, DCAF13P3, SLC25A36, ATAD5, ABI2, MON2,
CCDC14, RNF169, WASH5P, PDK1, FANCM, GDAP2, TAS2R3, CEP97, TOR1AIP2, S100PBP, MDN1, ZBTB37, KIAA0753, RP11-475E11.2, DMTF1, HSPA8P19, TOPBP1, ZDBF2, CPLANE1, RP11-578F21.1, TTF2, OR7E128P, C2CD5, NEU3, ZBED6,
TTI1, KIF21A, SPG11, GGNBP2, MSH6, SMC4, CREBZF, CLDN20, ARID2, VPS13A, ANKRD61, CDCA7, MED17, TARBP1, ZNF286A, USP34, ZNF780A, DNM1L, SCAF11, TBC1D31, SRD5A1, RBM28, TICRR, CDK5RAP2, OR7E162P,
ZKSCAN8, THADA, SPICE1, DHX15, DDX17, USP24, OGA, RCOR3, ANAPC5, POFUT3, GEN1, WDR35, RP11-603K19.1, NUP153, TIGD1, RP11-556O9.4, TUBGCP4, CTD-2353N24.1, RP11-532F6.2, PACRGL, TUT4, MRE11, RTL10, PMS1, FANCD2,
ZNF770, WDR36, SHTN1, RANBP17, ZNF451, ERVFRD-1, UBE2G2, NUP155, HELLS, YTHDC2, SCAI, TAS2R31, B4GALNT2, AC011330.5, ZNF740, ZYG11A, B3GALNT2, RP11-493E3.1, RP11-619A10.1, AC024560.3, RP11-107K17.2, ENOSF1, WDR11, KNL1, WEE1,
EXOSC2, ZNF445, XPO1, DNAJC10, ZSCAN29, LARS1, CRYZP1, DDX31, XPO4, VPS13D, TUBG1P, ZNF180, PDE10A, EIF3FP1, EXOG, MBTD1, RP11-325L12.5, IREB2, MRTFB, PTCD3, MEGF11, AC064850.4, MYO19, RBL1, CTPS2,
FNBP4, RP11-30L15.4, GPR135, UTP20, TTC19, CDC42P1, CEP57, METTL3, POLA1, TAS2R14, MARCHF6, HERC2P9, ECPAS, PHF3, VPS26BP1, PIK3C2A, FIGNL1, DDI2, CCT6A3P, FAM149B1, RP11-737O24.3, RP11-445J14.1, WDR27, SACS, CHML,
TAS2R19, RBM39, GOLGA2P5, SREK1, CHD7, SMAD2, UGGT2, COX11, PCNX1, SHPRH, USP48, CENPP, UBA5, RP11-345I18.4, USP9X, TNPO1P1, BIRC6, PATJ, CH17-258A22.4, BTAF1, USP13, LIG3, SLC10A5, TRA2B, ZSCAN12,
RP11-956A19.1, AL354822.1, RP11-175P13.3, ZNF562, RP11-56B16.1, TMEM182, PRR14L, SMYD4, ZNF655, GAPVD1, AP000769.1, ICE1, DUTP7, KIF23, LRBA, HMGB3P14, TOP2A, GOLGA8B, ARHGAP11B, TSEN2, SDHAP3, RPSAP13, GPAM, SPATA12, TCERG1,
TRAPPC3L, HMGB3P21, IQCB1, CPS1, CBX5, TAS2R4, HLTF, VWDE, SFPQ, SIAH3, PARP6, TOP3A, ACACA, KCTD9P1, MPHOSPH9, TAF1D, CNTF, ERCC6, SPIN2A, GFM1, LARP4P, RAD18, UBR5, SMIM18, ASB14

Transcription factor: ZNF507 (zinc finger protein 507)
